Disease: mitochondrial complex IV deficiency nuclear type 2
Species: Xenopus tropicalis
Database: Alliance of Genome Resources disease annotations
Description: A COX deficiency, infantile mitochondrial myopathy that has material basis in compound heterozygous mutation in the SCO2 gene on chromosome 22q13.
Identifier: DOID:0080357
Synonyms: CEMCOX1; fatal infantile cardioencephalomyopathy due to cytochrome c oxidase deficiency 1; fatal infantile cytochrome c oxidase deficiency with cardioencephalomyopathy; MC4DN2
Parent terms: is a COX deficiency, infantile mitochondrial myopathy; is a autosomal recessive disease
Evidence codes: IEA electronic annotation

Associated genes (1):
- sco2 (synthesis of cytochrome C oxidase 2): implicated via orthology, IEA based on SCO2 (Hsa)
